hsa-miR-4431
Homo sapiens, Harmonizome dataset TargetScan Predicted Nonconserved microRNA Targets

Link: http://www.targetscan.org/cgi-bin/targetscan/vert_70/targetscan.cgi?mirg=hsa-miR-4431
Set type: microRNA
Association: target gene-microRNA associations predicted using nonconserved miRNA seed sequences
Measurement: association by computational motif search

Genes (51):
ZNF546, SLC4A11, CATSPERZ, PRAMEF11, BCAS1, SEMA5A, PRAMEF4, TRIM60, PRKD1, CYTH2, KRR1, ZRANB1, ARHGAP12, NBPF3, RERE, CD177, SYP, RAB39B, LRP1B, SH3YL1, CDC42SE1, SLC29A1, UBQLN4, CAAP1, RAB20,
PLAG1, GLI3, VEZF1, SNTB1, ZNF346, BCAP29, LRP3, PARVG, EPS15, ZNF22, PTP4A2, PANK1, CCDC69, YPEL5, COG2, BNC2, IPMK, LIX1, ARHGAP32, NTSR1, GPR158, AJAP1, TIPE3, PROSER2, TPD52,
SEPTIN10
